Organism: Homo sapiens
Source: Harmonizome dataset GeneRIF Biological Term Annotations
Set type: biological term
Association: gene-biological term associations from literature-supported statements describing functions of genes
Measurement: association by literature curation

Genes (15):
- GNAI3 (G protein subunit alpha i3)
- KIF18B (kinesin family member 18B)
- PLK1 (polo like kinase 1)
- CDK2 (cyclin dependent kinase 2)
- ROCK1 (Rho associated coiled-coil containing protein kinase 1)
- FIGN (fidgetin, microtubule severing factor)
- RHOA (ras homolog family member A)
- DYNC1H1 (dynein cytoplasmic 1 heavy chain 1)
- MARK2 (microtubule affinity regulating kinase 2)
- CCNA2 (cyclin A2)
- NUMA1 (nuclear mitotic apparatus protein 1)
- GPSM2 (G protein signaling modulator 2)
- APC (APC regulator of Wnt signaling pathway)
- MISP (mitotic spindle positioning)
- MAPRE1 (microtubule associated protein RP/EB family member 1)

Set: astral
